# NR3C1 (nuclear receptor subfamily 3 group C member 1)

Organism: Homo sapiens
Source: ChEA3, ARCHS4 co-expression library
Content: the 300 genes whose expression follows the factor's most closely across public RNA-seq samples

Co-expressed genes (300):
CD48, TNFAIP6, CCRL2, KMO, MDFIC, SERPINB2, TNFAIP8, GLIPR1, BCL2A1, MBNL1, CD53, TRAF1, IL36G, LNPEP, CXCL8, NSMAF, MCOLN2, PLEK, LCP1, CXCL3, AQP9, SLFN5, FNBP1, ADORA2A, CYLD,
IQGAP1, MSC, LY75, ISG20, ADA, ACTR3, ELF1, PRELID2P1, SAMSN1, CYTIP, BCL2, RFTN1, DOCK2, B2M, TNIP1, P2RY10, SLAMF7, DRAM1, STAT1, SLC2A6, CYTH1, PPP1R16B, IKZF2, CD58, CD80,
DOCK10, CRYBG1, SERPINB8, BACH1, LAPTM5, NIBAN1, BTG1, LPXN, MAP3K5, ATP11B, PPTC7, NEK7, ERAP1, WIPF1, AHR, MSN, MBD2, MDK, UHMK1, NIPSNAP1, FAS, EMP3, IL7R, CDC42SE2, ZC3H12C,
FBXL3, ANXA5, KYNU, TAP1, ETS1, ARL8B, ACTR2, IL6, PCNPP3, PMAIP1, STK4, HLA-E, JPT1, CLEC12A, ERBIN, PLEKHF2, PTPRC, KLF13, IRAK2, USP12, TFEC, MCL1, CDKN1B, SRGN, SQOR,
TRAM1, MARCKSL1, ZNF267, ANXA6, HDAC2, PAFAH1B3, BIRC3, CLEC2B, NFKB2, TRIM22, RNF13, CMTM6, SOD2, RASSF5, ANKRD33B, CCL3L1, PCGF5, IKZF1, ATP13A3, CSGALNACT2, LIPN, IRF2, SLC7A11, ETF1, TACC1,
TNFAIP3, TGFBR2, OAS2, ZNFX1, PALM2AKAP2, ZBTB38, SMARCA2, APOL6, PLEKHA2, CLEC4E, PTK2B, SMCHD1, NBN, NRIP3, AMPD3, TRAF3, TIFA, BID, AHNAK, BEX3, RORA, PLAUR, EDEM1, CAST, HIVEP2,
SP100, CD44, SNX10, PNRC1, RAB8B, BHLHE40, RIC1, DOCK8, DPYD, ITSN2, TMSB15A, AKAP13, MYO1G, TLR4, OSBPL8, P2RY8, HCLS1, SNX9, ITGA4, EBI3, SEMA7A, TRIP12, ANTXR2, RCSD1, GPR15,
PIK3AP1, STK17A, PDE4D, HBP1, SYNE3, TNF, FNBP1L, MACROH2A2, IRF4, JADE2, IFI44, PARP14, IGF2BP1, MGAT2, MAP3K2, ATL3, PPP3CC, CD274, SH3KBP1, SALL2, CCDC69, PCNX1, HMGB3, OPTN, RNF19A,
YWHAE, BTG2, IL10RA, CD22, STX11, TRGV6, FAM107B, IFIH1, EMB, CFLAR, TUBA1A, ESYT2, OGFRL1, OSGIN2, ISYNA1, SLFN11, SLC22A1, NINJ1, TIPARP, MAGED4B, HLA-A, CCL3L3, TUBB, CD28, PRDX2,
LYN, TLN1, TUBB2B, STAT6, ACOD1, TMOD3, RP2, KDM7A, AFTPH, DOCK11, SLAMF1, CAB39, PIK3R1, LRRC8C, CASP1, SMCR8, FOSL2, UBE2Z, SNRPF, NIN, CXADR, H2AB2, COXFA4, HIPK3, ACOT7,
SPCS3, MAP3K1, PLEKHO2, IL21R, ARPC5, NAMPT, TMED5, DDX60L, UPP1, FCER2, CCR5, RPS27P16, TNFRSF8, LSM4, IFI16, DNAJB9, OAS1, IRF9, SEMA6A, IL1B, PIK3CA, TMEM97, CD5, STAT3, CBX2,
STK10, CRMP1, IL7, DPYSL5, PTPRJ, GVINP1, MYO1E, RHOA, RSAD2, ALDH7A1, PI4K2B, STMN1, GNA13, SLC71A1, TRAT1, PILRA, TOM1, TBC1D2B, EFR3A, EHD1, SUMO2, TSC22D3, SSH2, PPP1R15B, RHOH
